# negative regulation of ceramide biosynthetic process

Organism: Mus musculus
Source: Gene Ontology annotations
Aspect: biological process
Evidence codes: IDA direct assay; IEA electronic annotation; IMP mutant phenotype; ISO sequence orthology

Any process that stops, prevents or reduces the frequency, rate or extent of a ceramide biosynthetic process.

Genes annotated directly (4):
- Ormdl1 (ORM1-like 1 (S. cerevisiae)): acts upstream of or within, ISO PMID:25691431
- Ormdl2 (ORM1-like 2 (S. cerevisiae)): acts upstream of or within, ISO PMID:25691431
- Ormdl3 (ORM1-like 3 (S. cerevisiae)): acts upstream of or within, IDA PMID:25691431; ISO PMID:25691431
- Sphk1 (sphingosine kinase 1): involved in, IMP PMID:16118219; IEA; ISO

Identifier: GO:1900060
Synonyms: down regulation of ceramide anabolism; down regulation of ceramide biosynthesis; down regulation of ceramide formation; down regulation of ceramide synthesis; down-regulation of ceramide anabolism; down-regulation of ceramide biosynthesis
Parent terms: is a negative regulation of sphingolipid biosynthetic process; is a regulation of ceramide biosynthetic process
Regulates: negatively regulates ceramide biosynthetic process
